Gene set: Rubella
Species: Homo sapiens
Database: Enrichr library Rare Diseases GeneRIF ARCHS4 Predictions
Set type: genes associated with a disease
Resource: https://www.ncbi.nlm.nih.gov/gene/about-generif

Genes (200):
RHOG, LILRB4, HCLS1, GBP2, OAS2, RELB, ARAP1, TEP1, OGFR, NCF1B, WIPF1, NINJ1, LRRC25, CORO1A, RNF19B, HELZ2, APBB1IP, FMNL1, SIPA1, DHX58, PPP1R18, LILRA6, NADK, LILRB1, C5AR1,
SLAMF7, NFAM1, PIK3AP1, TGFB1, STAT6, DOCK8, MYO1G, LAPTM5, PILRA, VSIR, ZC3H12A, ARHGEF1, SMAP2, CD48, SBNO2, NCF4, TMEM127, HLA-A, IRF7, IL17RA, LYN, ARHGAP45, EHBP1L1, FCGRT, PRKCD,
PLEKHO1, GPSM3, ADGRE5, RPS6KA1, SH3BP1, OAS1, NCF2, MYD88, PTPN6, HCK, NBEAL2, IL10RA, WAS, TLR2, MOB3A, TICAM1, NCF1C, ARHGAP27, MYO1F, SAMHD1, GRK2, APOBR, TRAF1, PARP14, ADORA2A,
CASP1, TAP1, SIGLEC9, TNFRSF1B, RASSF5, UNC93B1, TBXAS1, DTX3L, NFKB1, ACSL1, MAPKAPK2, LGALS9, PLEKHO2, LILRB2, EFHD2, MAN2B1, TNIP1, DPEP2, HLA-B, LILRB3, AMPD3, ADAM8, CD4, SECTM1, RUNX3,
GRN, PARVG, SQOR, ADGRE2, LSP1, GPR132, PPM1M, MGAT1, IFNGR2, CD68, RAC2, CDC42SE1, DOCK2, SELPLG, ICAM1, MYO9B, STAT5A, IRF9, CD53, NOD2, CSF2RB, NCF1, PIK3CD, CYTH1, CSK,
OSCAR, TCIRG1, PARP10, ADCY7, SPI1, CASP4, FCER1G, CYTH4, ELL, VASP, HLA-DRB1, STXBP2, CD40, TFEB, EMILIN2, MPEG1, ARHGAP25, RIN3, LITAF, ADA2, IL4R, ARHGAP4, MX2, NFKB2, HLA-E,
GMIP, TNFAIP2, TYROBP, HLA-DPB1, EVI2B, HLA-C, AKNA, CYBA, IRF1, IL6R, ELF4, PLCB2, CASP5, GNAI2, LCP2, BCL3, SLC15A3, TNFRSF14, ALOX5, SLC43A2, TLR8, CTSS, CCR5, AOAH, EHD1,
AQP9, CTSZ, FGR, AP5B1, EPSTI1, PIK3R5, ARRB2, VAV1, TRIM25, NCKAP1L, ARHGAP30, LCP1, TYMP, PTAFR, THEMIS2, CD274, ISG20, ITGAX, NLRC5, IRF5, STX11, PARP12, SIGLEC1, CCR1, CFP
